TFAP4 (transcription factor AP-4)
Homo sapiens, TFLink, small-scale evidence

Targets (7):
- IFNG (interferon gamma): inferred by curator [TRRUST]; PMID 12836278, 29087512
- CLCN5 (Cl-/H+ antiporter 5): chromatin immunoprecipitation assay, inferred by curator [GTRD, ReMap, TRRUST]; PMID 15086899, 29087512, 29126285, 27924024
- SALL2 (spalt like transcription factor 2): inferred by curator [TRRUST]; PMID 21228219, 29087512
- CDKN1A (cyclin dependent kinase inhibitor 1A): chromatin immunoprecipitation assay, inferred by curator [GTRD, ReMap, TRRUST]; PMID 27924024, 29087512, 29126285, 19270520
- PPP2R2B (protein phosphatase 2 regulatory subunit Bbeta): chromatin immunoprecipitation assay, inferred by curator [GTRD, TRRUST]; PMID 29087512, 27924024, 20533062
- MUC4 (mucin 4, cell surface associated): chromatin immunoprecipitation assay, inferred by curator [GTRD, TRRUST]; PMID 29087512, 11418607, 27924024
- MDM2 (MDM2 proto-oncogene): chromatin immunoprecipitation assay, inferred by curator [GTRD, IntAct_via_DoRothEA, ReMap, TRRUST]; PMID 29126285, 24234451, 27924024, 19505873, 29087512
